Set: hyperphosphorylation
Species: Homo sapiens
Database: Harmonizome dataset Phosphosite Textmining Biological Term Annotations
Set type: biological term
Association: protein-biological term associations by occurrence of biological term in abstracts of publications describing phosphosite on protein
Measurement: association by text-mining

Genes (143):
AKT1, APC, APLF, APOE, AR, ASGR2, ATM, BCAR1, BCL2, BRCA1, C5AR1, CAMK2A, CAV1, CBL, CDC25A, CDC25C, CDH1, CDK1, CDK2, CDK5, CEBPB, CHEK1, CHEK2, CHUK, CREB1,
CRK, CRYAB, CSNK2B, DAPK1, DBI, DCLRE1C, DPYSL2, DPYSL3, EEF1D, EGFR, EIF2AK1, EIF2S1, EIF4EBP1, ESPL1, ESR1, EZH2, FLT3, FOXK2, FYN, FZD3, GJA1, GRIA1, GRIN1, GSK3A, GSK3B,
H2AX, H3C1, HDAC8, HSF1, IGFBP1, IKBKB, IRAK1, JAK1, JUN, KCNB1, KRT18, KRT19, KRT20, KRT8, LIPE, LMTK1, MAP2, MAPK1, MAPK14, MAPK3, MAPK8, MAPKAPK2, MAPT, MARK1, MARK2,
MYB, MYC, MYCL, MYOD1, NBN, NEFL, NFKB1, NFKBIA, NR3C1, NUP98, PAK1, PDGFRB, PGR, PKD2, PLCG1, PLIN1, PLN, POLR2A, PPP1R1B, PPP2CA, PRKAA2, PRKCZ, PRKDC, PTBP1, PTEN,
PTK2, PTPN1, PTPRA, PXN, RAD9A, RAF1, RB1, RBBP8, RCAN1, RELA, RPA2, RPS6, RPS6KB1, RRN3, RXRA, RYR2, SCN5A, SET, SGK1, SKAP1, SLK, SMAD3, SP1, SRC, SRSF1,
SSTR2, STAT3, STAT5A, STK24, STMN1, STOML2, SYN1, TCF3, TH, TLE1, TOP1, TP53, TP53BP1, TSC1, TSC2, TTN, VANGL2, XRCC4
